# GOBP_NEGATIVE_REGULATION_OF_STRIATED_MUSCLE_CELL_APOPTOTIC_PROCESS

Organism: Mus musculus
Source: MSigDB 2026.2.Mm, GO biological process

negative regulation of striated muscle cell apoptotic process

Members (45):
Slc25a4 Nfe2l2 Atp5if1 Rgl2 Trip10 Jak2 Nkx2-5 Mrtfa Qki Atg7 Notch1 Hsp90aa1 Bag3 Ilk Gpr35 Hand2 Adrb2 Pdpk1 Hey2 Sirt1 Gata4 Acot1 Nol3 Pax8 Hmgcr
Ppp1r10 Ambra1 Pcmt1 Sfrp2 Mfn2 Gch1 Sirt4 Sirt5 Mdk Rapgef3 Ghrh Bcl2 Nupr1 Hspb6 Myocd Hsf1 Nrg1 Cflar Npm1 Hspa8

Exact source: GO:0010664
